# ZNF280C (zinc finger protein 280C)

Organism: Homo sapiens
Source: ChEA3 tissue library, colon
Content: genes co-expressed with the factor in samples of this tissue

Co-expressed genes (300):
TEX10, HAUS6, PPAT, KIF18A, DIS3, INTS2, KIF14, NAA15, FANCB, GMPS, MCM8, NAA25, ZNF286A, DDX10, NKIRAS1, NEMP1, LRRC58, DIAPH3, WDCP, NUP98, ZMYM1, SACS, G2E3, AHCTF1, TRIM37,
FANCM, NEIL3, NOC3L, WDR3, WDR75, STIL, ATAD5, EXO1, CPAP, SASS6, PAXIP1, CIP2A, PUS7, XPO1, GNPDA2, TNPO1, KICS2, BLM, TOPBP1, KNL1, XPO5, BRIP1, CCDC77, SCML2, SMARCAD1,
NUP160, SGO2, WDR36, CCDC138, FXR1, KIF23, NEDD1, CDCA2, HBS1L, HEATR6, ATP6V1E2, CDC7, CENPI, ULBP1, CKAP5, RFWD3, AC004381.6, ABCE1, RPS6KB1, TASOR2, KIF24, DDX18, NUP35, IPO5, CDC27,
ERCC6L, UTP15, ARL13B, NUP58, MINAR1, SMC3, CHEK1, PMS2, GINS1, INTS7, DDX52, PTPN11, DEPDC1, CEP97, ICE1, CEP78, ANAPC1, CCP110, PCGF6, MCM10, VIRMA, POLR1B, HACD3, ARHGAP11A, ESF1,
RFC3, RACGAP1, RRP15, CENPF, FAM234B, CENPE, KRR1, ZNF695, LMBR1, EIF2S1, CSTF3, MOB1B, TAF4B, CFAP97, FIRRM, RPF2, RSL1D1, TXLNG, BTF3L4, HEATR1, SF3B3, DDIAS, KIF20B, XPOT, POLR1A,
TRMT5, SHCBP1, CKAP2, MATR3, SOCS7, SUV39H2, PHF6, CCDC15, IPO7, ALS2, CNOT7, SMC4, RAET1K, BUB1, WDHD1, MASTL, SLC35B4, USP37, SEH1L, TXNRD3, PARPBP, NUP153, DNAJC2, RNMT, ZNF670,
DDX21, PIP5K1A, GEMIN5, MPHOSPH9, UTP20, DTL, TRIM33, NIFK, POLA1, U2SURP, EZH2, TGS1, DCAF13, ANKRD61, EDRF1, DBF4, SLC25A32, C4orf46, QSER1, NUP155, DHX9, PLK4, CKAP2L, SMU1, JADE3,
NCAPG, MATCAP2, TLCD5, SMAD5, CSNK2A1, GAPVD1, TRIM59, CHML, ZZZ3, GPR180, DLGAP5, DHX57, RBL1, SLF1, WDR43, ALKBH8, CCSAP, MAK16, CEP128, AASDH, NCAPG2, YEATS2, GAS2L3, MTF2, CDC6,
TTF2, BUB1B, SRRD, TRIM23, DEPDC1B, ASPM, UTP25, NCBP1, NCAPD3, BRCA1, RLIM, ABCA11P, GTF2H3, GATC, CCNT1, RFC1, RAD18, ANLN, HELLS, LARP4, POLH, KIF3A, MSH2, UBXN7, BBX,
IARS1, ESCO2, SLF2, TTK, DCBLD2, GSTCD, PHKA1, MTHFD2, RPRD1A, NUSAP1, ZNF146, SMARCA5, TPX2, RRP1B, MED1, RC3H2, RIOK1, TRIT1, MPP3, PRPF4, KIAA1549, RCBTB1, PHTF2, KIF11, MOSMO,
PLEKHA8, IPO9, MSH6, MCTS2, BAZ1B, TIPIN, HSF2, CEP55, FBXO45, NUP107, TTC27, UBA6, CSE1L, BRCA2, URB1, SUPT16H, DCTN4, NUP133, CSPP1, E2F7, NKAPD1, OSBPL8, XPO4, GTF3C3, FAM171B,
DYNC1LI1, RUMY4, NMD3, ZNF680, SLC39A6, ZNF594, DNA2, EXOSC9, XRN2, FANCI, NKRF, TMED8, CSNK2A2, UBFD1, MLLT10, DDX31, NFXL1, PAX9, METTL16, SNRNP48, ECT2, CAMSAP1, RINT1, HNRNPR, RBM12
